Organism: Homo sapiens
Source: Enrichr library Reactome 2022
Set type: genes taking part in a curated pathway
Resource: https://reactome.org/download-data

Genes (9):
AKAP9, KCNA5, KCNE1, KCNE2, KCNE3, KCNE4, KCNE5, KCNH2, KCNQ1

Set: Phase 3 - Rapid Repolarisation R-HSA-5576890
